Organism: Sus scrofa
Source: Gene Ontology annotations
Aspect: biological process
Evidence codes: IEA electronic annotation; ISS sequence or structural similarity

Genes annotated directly (2):
- BMP2 (bone morphogenetic protein 2): involved in, IEA
- F1RTW1: involved in, ISS

GO term: negative regulation of aldosterone biosynthetic process
Any process that stops, prevents, or reduces the frequency, rate or extent of the chemical reactions and pathways resulting in the formation of aldosterone.
Identifier: GO:0032348
Synonyms: down regulation of aldosterone biosynthetic process; down-regulation of aldosterone biosynthetic process; downregulation of aldosterone biosynthetic process
Parent terms: is a regulation of aldosterone biosynthetic process; is a negative regulation of steroid hormone biosynthetic process; is a negative regulation of alcohol biosynthetic process
Regulates: negatively regulates aldosterone biosynthetic process
